# abnormal peripheral nervous system synaptic transmission

Organism: Homo sapiens
Source: Harmonizome dataset HPO Gene-Disease Associations
Set type: phenotype
Association: gene-phenotype associations by mapping disease genes to disease phenotypes
Measurement: association by data aggregation

An anomaly in the communication from a neuron to a target across a synapse in the peripheral nervous system. (Human Phenotype Ontology, HP_0030191)

Genes (14):
PLEC GFPT1 CHAT RAPSN COLQ KRT5 CHRNB1 MUSK CHRND CHRNE CHRNA1 KRT14 SCN4A DOK7

Link: http://compbio.charite.de/hpoweb/showterm?id=HP:0030191
